# positive regulation of cell division

Organism: Mus musculus
Source: Gene Ontology annotations
Aspect: biological process
Evidence codes: IEA electronic annotation; IMP mutant phenotype; ISO sequence orthology; ISS sequence or structural similarity

Any process that activates or increases the frequency, rate or extent of cell division.

Genes annotated directly (11):
- Apc (APC, WNT signaling pathway regulator): acts upstream of or within, IMP (positively regulates cell division) PMID:16950562
- Cspp1 (centrosome and spindle pole associated protein 1): involved in, ISS; ISO
- Fgf1 (fibroblast growth factor 1): involved in, ISS; IEA; ISO
- Fgfr2 (fibroblast growth factor receptor 2): acts upstream of or within, IMP (positively regulates cell division) PMID:14530295
- Hdgf (heparin binding growth factor): involved in, ISS; ISO
- Htr2b (5-hydroxytryptamine (serotonin) receptor 2B): involved in, IMP PMID:8621713
- Men1 (multiple endocrine neoplasia 1): acts upstream of or within, IMP (positively regulates cell division) PMID:16195383; IMP (positively regulates cell division) PMID:16740708
- Nkx3-1 (NK3 homeobox 1): involved in, ISS; IEA; ISO
- Shh (sonic hedgehog signaling molecule): involved in, IEA; ISO
- Sirt2 (sirtuin 2): involved in, IMP PMID:24334550
- Tal1 (T cell acute lymphocytic leukemia 1): involved in, IEA; ISO

Further genes annotated to more specific terms (47):
Incenp, Svil, Nup62, Sstr5, Spast, Exoc7, Cdc25b, Cxcr5, Pkp4, Cul3, Chmp3, Tas1r2, Map10, Kif23, Cenpv, Kif20b, Tas2r124, Tas2r121, Racgap1, Igf1r, Cdc6, Wnk1, Poldip2, Aurkb, Rab11fip3,
Lbh, Rxfp3, Cdc14b, Rab11a, Birc5, Cdc14a, Cdc42, Drd3, Gipc1, Mrgprb2, Prkce, Pkn2, Kif3b, Arf6, Rhoa, Ect2, Drd2, Kif14, Tas2r102, Cdca8, Mrgprb1, Cit

Identifier: GO:0051781
Synonyms: up regulation of cell division; up-regulation of cell division; upregulation of cell division
Parent terms: is a positive regulation of cellular process; is a regulation of cell division
Regulates: positively regulates cell division
Child terms with annotated genes: positive regulation of cytokinesis (47); positive regulation of somatic stem cell division (1)
